Organism: Mus musculus
Source: miEAA, GO Annotations indirect mature

microRNAs (21):
- mmu-miR-129-1-3p
- mmu-miR-129-2-3p
- mmu-miR-129-5p
- mmu-miR-15a-5p
- mmu-miR-1896
- mmu-miR-19b-3p
- mmu-miR-26a-5p
- mmu-miR-301b-3p
- mmu-miR-3064-5p
- mmu-miR-3085-3p
- mmu-miR-342-3p
- mmu-miR-34b-5p
- mmu-miR-425-5p
- mmu-miR-433-3p
- mmu-miR-465a-5p
- mmu-miR-465b-5p
- mmu-miR-465c-5p
- mmu-miR-541-5p
- mmu-miR-7b-5p
- mmu-miR-877-5p
- mmu-miR-9-5p

microRNA set: regulation of interferon-beta production (GO:0032648)
